Organism: Saccharomyces cerevisiae S288C
Source: Alliance of Genome Resources disease annotations
Evidence codes: IEA electronic annotation

Associated genes (1):
- SOD2 (superoxide dismutase SOD2): marker via orthology, IEA based on Sod2 (Rno)

Disease: bladder neck obstruction
Blocked urine flow through the bladder neck, the narrow internal urethral opening at the base of the URINARY BLADDER. Narrowing or strictures of the URETHRA can be congenital or acquired. It is often observed in males with enlarged PROSTATE glands.
Identifier: DOID:13948
Synonyms: Bladder Outlet Obstruction; obstruction of bladder neck or vesicourethral orifice; urinary bladder neck obstruction
Parent terms: is a urethral obstruction; is a bladder disease; is a urinary tract obstruction
